systolic heart failure
Drosophila melanogaster, Alliance of Genome Resources disease annotations

Heart failure caused by abnormal myocardial contraction during SYSTOLE leading to defective cardiac emptying.

Identifier: DOID:9651
Synonyms: Systolic Heart Failures
Parent terms: is a congestive heart failure
Evidence codes: IEA electronic annotation

Associated genes (1):
- Hsc70-1 (Heat shock protein 70 cognate 1): marker via orthology, IEA based on HSPA1A (Hsa)
